# viral budding from plasma membrane

Organism: Mus musculus
Source: Gene Ontology annotations
Aspect: biological process
Evidence codes: IEA electronic annotation; IMP mutant phenotype; ISO sequence orthology

A viral budding that starts with formation of a curvature in the host plasma membrane around which the virion particle assembles.

Genes annotated directly (3):
- Chmp3 (charged multivesicular body protein 3): involved in, IEA
- Vps4b (vacuolar protein sorting 4B): involved in, IMP PMID:17940959; IEA; ISO
- Vps4a (vacuolar protein sorting 4A): involved in, IMP PMID:17940959; IEA; ISO

Genes annotated directly: involved in, IEA; ISO (8):
Chmp1a Chmp1b Chmp2a Chmp2b Chmp4c Chmp5 Chmp6 Chmp7

Identifier: GO:0046761
Synonyms: plasma membrane viral budding; virus budding from plasma membrane; virus budding from plasma membrane by viral capsid envelopment
Parent terms: is a non-lytic viral release; is a viral budding
